GOMF_NUCLEOSIDE_DIPHOSPHATE_PHOSPHATASE_ACTIVITY
Mus musculus, MSigDB 2026.2.Mm, GO molecular function

nucleoside diphosphate phosphatase activity

Exact source: GO:0017110

Members (21):
- Adprm (ADP-ribose/CDP-alcohol diphosphatase, manganese dependent)
- Alpl (alkaline phosphatase, liver/bone/kidney)
- Cant1 (calcium activated nucleotidase 1)
- Entpd1 (ectonucleoside triphosphate diphosphohydrolase 1)
- Entpd2 (ectonucleoside triphosphate diphosphohydrolase 2)
- Entpd3 (ectonucleoside triphosphate diphosphohydrolase 3)
- Entpd4 (ectonucleoside triphosphate diphosphohydrolase 4)
- Entpd5 (ectonucleoside triphosphate diphosphohydrolase 5)
- Entpd6 (ectonucleoside triphosphate diphosphohydrolase 6)
- Entpd7 (ectonucleoside triphosphate diphosphohydrolase 7)
- Entpd8 (ectonucleoside triphosphate diphosphohydrolase 8)
- Gbp2 (guanylate binding protein 2)
- Gbp2b (guanylate binding protein 2b)
- Gbp7 (guanylate binding protein 7)
- Nudt15 (nudix hydrolase 15)
- Nudt16 (nudix hydrolase 16)
- Nudt16l2 (nudix hydrolase 16 like 2)
- Nudt18 (nudix hydrolase 18)
- Nudt5 (nudix hydrolase 5)
- Pgp (phosphoglycolate phosphatase)
- Slc25a42 (solute carrier family 25, member 42)
